Organism: Homo sapiens
Source: Probes & Drugs

Targets (4):
- CHRM2 (cholinergic receptor muscarinic 2): biochemical pActivity 5.5
- DRD2 (dopamine receptor D2): biochemical pActivity 6.16
- HTR1B (5-hydroxytryptamine receptor 1B): cellular pActivity 7.1
- HTR1D (5-hydroxytryptamine receptor 1D): cellular pActivity 9.52

Compound: PD090210
